GO term: epigenetic regulation of gene expression
Species: Mus musculus
Database: Gene Ontology annotations
Description: A process that modulates the frequency, rate or extent of gene expression through chromatin remodeling either by modifying higher order chromatin fiber structure, nucleosomal histones, or cytosine methylation of DNA. Once established, this regulation may be maintained over many cell divisions. It can also be heritable in the absence of the instigating signal.
Identifier: GO:0040029
Synonyms: regulation of gene expression, epigenetic
Parent terms: is a chromatin remodeling; is a regulation of gene expression
Child terms with annotated genes: sex-chromosome dosage compensation (26); epigenetic programming of gene expression (44); negative regulation of gene expression, epigenetic (204); positive regulation of gene expression, epigenetic (59)
Aspect: biological process
Evidence codes: IBA biological aspect of ancestor; IDA direct assay; IEA electronic annotation; IEP expression pattern; IGI genetic interaction; IMP mutant phenotype; ISO sequence orthology; ISS sequence or structural similarity; NAS non-traceable author statement

Genes annotated directly (32):
- a (nonagouti): acts upstream of or within, IMP PMID:12601169
- Chaer1 (cardiac hypertrophy associated epigenetic regulator 1): involved in, IMP PMID:27618650
- Ctcf (CCCTC-binding factor): acts upstream of or within, IDA PMID:12461525 | involved in, IEA; ISO
- Dnmt3b (DNA methyltransferase 3B): involved in, IEP PMID:18814855
- Dppa2 (developmental pluripotency associated 2): acts upstream of or within, IMP PMID:21896782
- Ezhip (EZH inhibitory protein): involved in, ISO
- Glmn (glomulin, FKBP associated protein): involved in, ISS; IEA; ISO
- H1f8 (H1.8 linker histone): involved in, IMP PMID:22868987
- H3c13 (H3 clustered histone 13): involved in, ISS
- Klf2 (Kruppel-like transcription factor 2 (lung)): acts upstream of or within, IGI with Prdm14 PMID:22482507
- Kmt2a (lysine (K)-specific methyltransferase 2A): acts upstream of or within, IMP (has input Hoxd4) PMID:16618927 | involved in, IEA
- Kmt2e (lysine (K)-specific methyltransferase 2E): involved in, IMP PMID:18854576
- Kpna7 (karyopherin subunit alpha 7): acts upstream of or within, IMP (occurs in 2-cell stage embryo) PMID:20699224
- L3mbtl1 (L3MBTL1 histone methyl-lysine binding protein): involved in, NAS PMID:16081246
- Mecp2 (methyl CpG binding protein 2): acts upstream of or within, IMP PMID:15757975; IMP PMID:17532643 | involved in, ISO; IEA
- Mir127 (microRNA 127): acts upstream of or within, IDA PMID:19126398; IMP (has input Rtl1) PMID:26138477
- Mir136 (microRNA 136): acts upstream of or within, IDA PMID:19126398
- Morc1 (microrchidia 1): acts upstream of or within, IMP PMID:25503965
- Msl2 (MSL complex subunit 2): involved in, IMP PMID:38030723
- Mtf2 (metal response element binding transcription factor 2): involved in, IMP PMID:20144788; IMP PMID:21059868
- Nap1l2 (nucleosome assembly protein 1-like 2): involved in, IDA PMID:17591696; IEA; ISO
- Phf19 (PHD finger protein 19): involved in, IMP PMID:22438827
- Prdm14 (PR domain containing 14): acts upstream of or within, IGI with Klf2 PMID:22482507
- Rnf168 (ring finger protein 168): involved in, ISO
- Rnf2 (ring finger protein 2): involved in, ISS; IEA; ISO
- Rnf8 (ring finger protein 8): involved in, ISS; IEA; ISO
- Sirt2 (sirtuin 2): involved in, IMP PMID:23908241; IEA; ISO
- Slc39a13 (solute carrier family 39 (metal ion transporter), member 13): acts upstream of or within, IMP PMID:39765234
- Tdg (thymine DNA glycosylase): involved in, IMP PMID:21278727; IMP PMID:21722948; IEA
- Zcwpw1 (zinc finger, CW type with PWWP domain 1): involved in, ISO
- Zfp335 (zinc finger protein 335): involved in, ISS; IBA; IEA; ISO
- Zmpste24 (zinc metallopeptidase, STE24): acts upstream of or within, IMP PMID:20961378

Genes annotated directly: involved in, IEA; ISO (4):
- Macroh2a1 (macroH2A.1 histone)
- Cggbp1 (CGG triplet repeat binding protein 1)
- Gpx1 (glutathione peroxidase 1)
- Phb1 (prohibitin 1)

Genes annotated directly: involved in, IEA (10):
Kat8, Kdm1b, Kdm5a, Kmt2b, Mbd2, Mbd3, Sirt7, Tet1, Tet2, Tet3

Genes annotated directly: involved in, IBA (9):
- Ehmt2 (euchromatic histone lysine N-methyltransferase 2)
- Mettl23 (methyltransferase like 23)
- Kdm1a (lysine (K)-specific demethylase 1A)
- Hdac4 (histone deacetylase 4)
- Hdac11 (histone deacetylase 11)
- Ehmt1 (euchromatic histone methyltransferase 1)
- Hdac7 (histone deacetylase 7)
- Hdac5 (histone deacetylase 5)
- Hdac3 (histone deacetylase 3)

Further genes annotated to more specific terms (253):
4930402K13Rik, Aicda, Alkbh1, Alkbh4, Apex1, Apobec1, Apobec2, App, Arb2a, Arid4a, Arid4b, Arid5b, Ash2l, Atad2, Atad2b, Atf2, Atf7ip, Atrx, Axin1, Bahd1, Bap1, Baz2a, Baz2b, Bcl6, Bend3,
Bmi1, Brca1, Brd7, Cbx1, Cbx3, Cbx5, Cbx8, Cdan1, Cdkn1c, Cdyl, Cenpv, Chek1, Crebzf, Ctcfl, Ctr9, Daxx, Dcaf13, Ddb1, Ddx4, Dicer1, Dnmt1, Dnmt3a, Dnmt3c, Dnmt3l, Dot1l,
Dppa3, Dpy30, Eed, Egr1, Ep300, Epc1, Ezh1, Ezh2, Fam47e, Firre, Fkbp6, G2e3, Gabrb3, Glyr1, Gm52993, Gnas, Gsk3a, Gsk3b, H1f0, H1f2, H1f9, H2ab1, H2ab2, H2ab3, H2ac10,
H2ac11, H2ac12, H2ac13, H2ac15, H2ac20, H2ac21, H2ac22, H2ac23, H2ac24, H2ac25, H2ac4, H2ac6, H2ac7, H2ac8, H2aj, H2al1a, H2al1b, H2al1j, H2al1k, H2al1o, H2al2a, H2ap, H2ax, H2az1, H2az2,
Hat1, Hdac1, Hdac2, Hdac6, Hdac8, Hdac9, Hells, Hemk2, Hm629797, Hmga2, Hmgb1, Hnrnpk, Hnrnpu, Hotair, Hymai, Ifi207, Ing2, Jarid2, Kat7, Kcnq1ot1, Kdm2a, Kmt2d, Kmt5a, Lbr, Lcor,
Lhx2, Lmna, Lmnb1, Lmnb2, Lrif1, Macroh2a2, Mael, Mbd1, Mbd3l1, Mcrip1, Men1, Mettl3, Mettl4, Mir744, Mis18a, Morc2a, Morc2b, Mov10l1, Mphosph8, Mta1, Mta2, Myc, Mycn, Myocd, Ncor2,
Ndn, Nr3c1, Nrde2, Ogg1, Pabpc1l, Padi2, Padi6, Pcgf3, Pcgf5, Pcid2, Phf1, Phf2, Pik3ca, Piwil1, Piwil2, Piwil4, Pphln1, Ppm1d, Prmt3, Prmt5, Prmt7, Rb1, Rbbp5, Rbm14, Rbm15,
Rbm15b, Resf1, Rif1, Rlim, Rrp8, Rsf1, Rsl1, Samd7, Scmh1, Sdr16c5, Setd1a, Setdb1, Setdb2, Setmar, Sgf29, Sin3a, Sirt1, Sirt6, Smarca1, Smarca2, Smarca4, Smarca5, Smarcad1, Smarcb1, Smarcd1,
Smchd1, Smyd5, Spen, Sphk2, Spi1, Spin1, Spocd1, Spty2d1, Stpg4, Suv39h1, Suv39h2, Suz12, Tasor, Tasor2, Tdrd1, Tdrd12, Tdrd3, Tdrd5, Tdrd9, Tex15, Tfap2c, Tle6, Tnp1, Tnrc18, Trim27,
Trim28, Trim37, Trip12, Trmt112, Trp53, Ubr2, Ubr5, Ubtf, Uhrf1, Uhrf2, Usp21, Usp7, Uty, Vps72, Wbp2, Wdhd1, Wdr5, Wt1, Ythdc1, Zdbf2, Zfp42, Zfp445, Zfp512, Zfp512b, Zfp57,
Zfy2, Znfx1, Znhit1
